Organism: Rattus norvegicus
Source: Rat Genome Database Pathway Ontology annotations
Evidence codes: ISO sequence orthology

Genes annotated directly: ISO from SMPDB (6):
- Cyp2c6 (cytochrome P450, family 2, subfamily C, polypeptide 6)
- Aox1 (aldehyde oxidase 1)
- Slc6a4 (solute carrier family 6 member 4)
- Maob (monoamine oxidase B)
- Cyp2d4 (cytochrome P450, family 2, subfamily d, polypeptide 4)
- Maoa (monoamine oxidase A)

Pathway: citalopram pharmacokinetics pathway
The pathway of processing - absorption, distribution, metabolism or elimination - of citalopram. Genetic variations can result in changes in the availability of the drug.
Identifier: PW:0002117
Parent terms: is a citalopram drug pathway
